Relations of Homo sapiens SSPOP in curated interaction databases, through Pathway Commons

SSPOP interacts with APBB1 (IntAct) [PMID 24284412]; ATN1 (BioGRID/HPRD) [PMID 16713569]; ATXN7L1 (BioGRID/HPRD) [PMID 12421765]; GNE (HPRD) [PMID 12421765]; HNRNPL (BioGRID) [PMID 28611215]; RNF123 (BioGRID) [PMID 29676528]; TTC28 (BioGRID) [PMID 12421765].